protein expression absent WBPhenotype:0001410
Caenorhabditis elegans, WormEnrichr library RNAi Phenotypes WormBase 2018

Set type: genes associated with a phenotype

Genes (13):
- taf-4 (Transcription initiation factor TFIID subunit 4)
- taf-9 (Transcription initiation factor TFIID subunit 9)
- taf-10 (Transcription initiation factor TFIID subunit 10)
- prp-40 (Pre-mRNA-processing factor 40 homolog B;WW domain-containing protein ZK1098.1)
- taf-5 (Transcription initiation factor TFIID subunit 5)
- unc-52 (Basement membrane proteoglycan;Basement membrane-specific heparan sulfate proteoglycan core protein;Ig-like domain-containing protein)
- R119.5 (Protein-L-isoaspartate O-methyltransferase domain-containing protein 1)
- rack-1 (Small ribosomal subunit protein RACK1)
- trpp-3 (Trafficking protein particle complex subunit 3 homolog)
- tlk-1 (Protein kinase domain-containing protein;Serine/threonine-protein kinase tousled-like 1)
- aspm-1 (Calponin-homology (CH) domain-containing protein)
- zen-4 (Kinesin-like protein)
- ama-1 (DNA-directed RNA polymerase II subunit RPB1)
